Organism: Homo sapiens
Source: MSigDB 2026.2.Hs, GO biological process

Members (9):
- AQP7 (aquaporin 7)
- AQP10 (aquaporin 10)
- SLC14A2 (solute carrier family 14 member 2)
- AQP3 (aquaporin 3 (Gill blood group))
- AQP7B (aquaporin 7B)
- UPK3A (uroplakin 3A)
- SLC14A1 (solute carrier family 14 member 1 (Kidd blood group))
- AQP8 (aquaporin 8)
- AQP9 (aquaporin 9)

Set: GOBP_UREA_TRANSPORT
urea transport
Exact source: GO:0015840
